Gene set: INCLUSION BODY
Species: Homo sapiens
Database: Enrichr library COMPARTMENTS Curated 2025
Set type: proteins located in a subcellular compartment
Resource: https://compartments.jensenlab.org/Search

Genes (69):
ARIH1 ARTN ATF4 ATXN1 ATXN3 BAG3 BAG5 CABIN1 CARD14 CLU CPNE1 DNAJB2 DVL2 EDEM1 EEF2 EPS15 FBXO7 FGR HAP1 HDAC6 HERPUD1 HOXC9 HOXD3 HSPA1A HSPA1B
HSPB7 KEAP1 KLF8 KLHL14 MAPT MIOX MT3 NEFH NEFM NUP153 NUP98 PABPN1 PICALM PINK1 POLD1 PRDM16 PRKCQ PRKN PRNP PSEN1 RAD18 RANBP2 RANGAP1 RNF32 SFMBT2
SLC2A14 SLC2A3 SLC6A4 SLF1 SNCA SNCB SQSTM1 STRADB STUB1 TDP2 TPR TRIM37 TRIM66 UBD UBQLN1 URB2 WDFY3 XRN2 ZBTB14
